MBNL2 (muscleblind like splicing regulator 2)
Homo sapiens, ChEA3 tissue library, pancreas

Content: genes co-expressed with the factor in samples of this tissue

Co-expressed genes (300):
MAMLD1, MTCYBP32, PAICSP1, RP5-926E3.1, ZBTB21, CACYBPP1, HMGB3P7, MTND2P2, CTD-2325K12.1, MTND3P8, MTND5P26, RP11-169I9.2, HNRNPA1P42, RP11-365D9.1, DAO, MTND4P32, AIG1P1, DNAJC19P5, TAS2R63P, RP11-592P9.3, EBLN2, RP11-927P21.12, RP11-289A15.1, RP11-112L18.1, RP11-174N3.4,
HNRNPA1P68, MTND4LP21, GPR75, DTNA, RP1-37M3.8, FAM167A, LATS1, HIGD1AP17, NUTM2HP, RP11-359I18.1, MTCO3P46, MTND5P15, AC016549.1, MTCO3P19, TPT1P10, MTND6P14, OTUD4, RP11-293G6__B.8, OCLM, RPL12P20, RP11-475D10.5, ATP5MFP6, MAP4K3, GLUD1P9, VEZF1,
BACH2, UBE2Q2P8, RP1-37N7.6, RP11-435F13.2, RP11-144H23.2, ELL2, HNRNPA1P9, TANC2, ATXN7, LRRTM2, RP11-182I10.1, RP3-425C14.6, RP11-367O10.1, RP11-719C20.1, MTATP6P11, HNRNPA1P15, RP11-5A11.2, FTH1P14, ZSCAN12P1, UBQLN2, CREB5, PPP4R4, RP11-82O19.2, RP11-479G22.7, AAK1,
OR1A2, RP11-296L22.7, COX6CP8, CTA-298G8.2, COX7CP1, RPL36AP33, MTND5P2, AC012513.4, RP3-406A7.5, ZNF101P2, RNF141, CYB5D1, RICTOR, RALGAPA1P1, MARF1, AC000374.1, IL7, YBX1P8, DIP2C-AS1, TPM3P1, SPRED3, NF1, RP11-571F15.2, FCF1P4, ZDHHC14,
ZNF571, DNAJC19P1, RP11-803B1.2, MTND1P11, RP11-492I2.1, AGFG1, CNOT4, JMJD1C, HIVEP2, RPL31P52, BRD7P4, MTND1P21, RP11-115P21.1, MTND4LP24, RP11-573M3.3, MTND4P10, MTATP6P19, NPIPB6, SEC24B, RP11-677N16.1, DNAJB7, RGS7, CACNB2, AC002542.2, MAST4,
HADHAP1, RP1-302D9.5, NPM1P30, MTCO3P2, PSMD8P1, AP000662.9, MAPK8, HIVEP1, SUMO2P14, RFKP1, HNRNPA3P9, AGO2, MRPL35P2, HNRNPA1P29, MTND4P14, SOX5, EIF4BP2, EP300, MTND5P14, WAC, RP5-874C20.7, RP11-759A9.2, RP11-111E14.2, RP11-27G13.5, COX6CP13,
RP11-98L12.2, RNF150, RP11-758I14.2, C3orf49, OR8G2P, SNRPGP3, LALBA, GPR135, SLC10A5, RP11-829H16.5, RP11-927P21.6, SYF2P2, RP11-1174L13.2, RP11-271K11.5, TP53BP2, RNF32, RP3-422G23.3, ZNF90P2, AMPD3, OR5AU1, RPS29P25, AC124914.3, BRAF, RPL7P57, RP11-392A14.9,
HNRNPA1P45, UBE2V1P1, MASP2, MRPS31P1, AC002984.2, ST18, RP11-129G17.2, TAS2R15P, NPM1P41, AC131056.6, DENND4A, MTND6P32, RP11-382B18.5, MTCYBP3, PITRM1, PRR14L, RP11-548H18.2, HSPD1P11, KCNAB1, RPL7P39, LL22NC03-80A10.11, MAPK6P3, CLIP3, SLC35F4, MTCO1P19,
DSCAM, TSTD2, APOOP3, SUMO2P15, ZNF655, TET2, AMMECR1LP1, HMGB1P23, CCDC6, HDX, TAS2R46, GPATCH2L, AC069063.2, NPM1P26, IDI2, ZNF507, RP11-689E3.2, RP11-353J17.3, RP11-697N18.2, CALM2P2, CTD-2560C21.1, KMT2C, HSPA8P19, PCLO, RP1-152L7.9,
C10orf53, KCND3, MTND1P5, USF3, MYO16, RP11-537I16.2, AC006022.4, ANKRD17, RP11-852E15.1, WDFY2, PBOV1, OLA1P1, RP11-814E24.3, ADAD1P2, WDFY3, RLIMP1, H1-7, ZNF462, DNAI1, RP11-332O19.2, RP11-382A20.1, RP11-359P18.8, MTCO1P11, SLC24A5, TAC4,
RPF2P2, RAB39A, REV3L, CTA-276O3.4, MAJIN, KMT2A, ODAD4, MTCYBP31, RP11-568J23.7, SMG7, RP11-667K14.8, RP11-713H12.2, IKZF4, RP11-328C8.2, AFF1, OMG, AP1G1, TAB2, RP11-427P5.3, CREB3L2, PDLIM1P4, DDX3P1, HNRNPA3P10, ACSBG2, RP11-448K10.1,
HLA-N, USP34, LMCD1, ASH1L, ST7, BP-2171C21.2, PLGLB1, LRRC4, CXCR6, PTH2R, RAB7A, NMNAT2, GPX6, NCOA6, CYP2C8, RP11-384A12.1, AC004893.10, ASB15, FAM135A, PSMD6, CTC-550M4.1, CTD-2542C24.3, LCOR, RNF111, AC008074.1
